Occipital Lobe
Homo sapiens, Enrichr library PhenGenI Association 2021

Set type: genes mapped to variants associated with a trait
Resource: https://www.ncbi.nlm.nih.gov/gap/phegeni

Genes (29):
ADAMTS1 RPIAP1 IDS ESRRG RPL31P32 INO80 OR1E1 POU3F4 MIR3169 RNF152 CYTIP TBX18 PPT1 KCND2 ACVR1C RUNX2 SUPT3H AFF2 PCDH20 LINC00907 LINC00865 LILRA2 MAPRE2 RLF CYYR1
SGCZ KIF20B RPL22P22 OR3A3
